Neoplasm of uncertain or unknown behavior of bladder
Homo sapiens, DisGeNET, curated associations

UMLS: C0496930
Class: Neoplastic Process

Associated genes (15):
- ATM (ATM serine/threonine kinase): score 0.30; CGI; 0 papers
- ERBB3 (erb-b2 receptor tyrosine kinase 3): score 0.30; CGI; 0 papers
- ERCC2 (ERCC excision repair 2, TFIIH core complex helicase subunit): score 0.30; CGI; 0 papers
- FANCC (FA complementation group C): score 0.30; CGI; 0 papers
- FGFR3 (fibroblast growth factor receptor 3): score 0.30; CGI; 0 papers
- MTOR (mechanistic target of rapamycin kinase): score 0.30; CGI; 0 papers
- HRAS (HRas proto-oncogene, GTPase): score 0.30; CGI; 0 papers
- MDM4 (MDM4 regulator of p53): score 0.30; CGI; 0 papers
- NOTCH1 (notch receptor 1): score 0.30; CGI; 0 papers
- NOTCH2 (notch receptor 2): score 0.30; CGI; 0 papers
- RB1 (RB transcriptional corepressor 1): score 0.30; CGI; 0 papers
- TSC1 (TSC complex subunit 1): score 0.30; CGI; 0 papers
- KDM6A (lysine demethylase 6A): score 0.30; CGI; 0 papers
- STAG2 (STAG2 cohesin complex component): score 0.30; CGI; 0 papers
- TBL1XR1 (TBL1X/Y related 1): score 0.30; CGI; 0 papers
